PMC5022960 F4
Homo sapiens, Enrichr library PFOCR Pathways 2023

Study: PMC5022960
Set type: genes read from a pathway figure of a published paper
Resource: https://pfocr.wikipathways.org/

Genes (10):
ARNT BMAL1 CEBPB CLOCK DELEC1 DGKA HDAC1 LIPF MYOD1 NPAS2
